internal peptidyl-lysine acetylation
Homo sapiens, Harmonizome dataset GO Biological Process Annotations 2023

The addition of an acetyl group to a non-terminal lysine residue in a protein. (Gene Ontology, GO_0018393)

Link: http://amigo.geneontology.org/amigo/term/GO_0018393
Set type: biological process
Association: gene-biological process associations from curated gene annotations
Measurement: association by literature curation

Genes (40):
- YEATS2 (YEATS domain containing 2)
- VPS72 (vacuolar protein sorting 72 homolog)
- CPA4 (carboxypeptidase A4)
- NAT8 (N-acetyltransferase 8 (putative))
- EP300 (EP300 lysine acetyltransferase)
- MEAF6 (MYST/Esa1 associated factor 6)
- MRGBP (MRG domain binding protein)
- KAT7 (lysine acetyltransferase 7)
- TAF12 (TATA-box binding protein associated factor 12)
- ACTB (actin beta)
- PHF20L1 (PHD finger protein 20 like 1)
- KAT14 (lysine acetyltransferase 14)
- EPC1 (enhancer of polycomb 1)
- ACTL6A (actin like 6A)
- KAT5 (lysine acetyltransferase 5)
- TAF6L (TATA-box binding protein associated factor 6 like)
- BRD8 (bromodomain containing 8)
- BAG6 (BAG cochaperone 6)
- YEATS4 (YEATS domain containing 4)
- TRRAP (transformation/transcription domain associated protein)
- KAT2B (lysine acetyltransferase 2B)
- EP400 (E1A binding protein p400)
- EPC2 (enhancer of polycomb 2)
- MORF4L2 (mortality factor 4 like 2)
- CREBBP (CREB binding lysine acetyltransferase)
- TAF5L (TATA-box binding protein associated factor 5 like)
- NAT8B (N-acetyltransferase 8B (putative, gene/pseudogene))
- KAT2A (lysine acetyltransferase 2A)
- MBTD1 (mbt domain containing 1)
- TAF10 (TATA-box binding protein associated factor 10)
- TAF9 (TATA-box binding protein associated factor 9)
- TADA3 (transcriptional adaptor 3)
- SUPT3H (SPT3 homolog, SAGA and STAGA complex component)
- DMAP1 (DNA methyltransferase 1 associated protein 1)
- ATAT1 (alpha tubulin acetyltransferase 1)
- TADA2A (transcriptional adaptor 2A)
- MORF4L1 (mortality factor 4 like 1)
- RUVBL1 (RuvB like AAA ATPase 1)
- RUVBL2 (RuvB like AAA ATPase 2)
- ING3 (inhibitor of growth family member 3)
